# homoserine dehydrogenase activity

Organism: Escherichia coli K-12
Source: Gene Ontology annotations
Aspect: molecular function
Evidence codes: IBA biological aspect of ancestor; IDA direct assay; IEA electronic annotation; ISS sequence or structural similarity

Catalysis of the reaction: L-homoserine + NADP+ = L-aspartate-4-semialdehyde + NADPH + H+.

Genes annotated directly (2):
- thrA (fused aspartate kinase/homoserine dehydrogenase 1): enables, IDA PMID:11368768; IEA; ISS; IBA
- metL (fused aspartate kinase/homoserine dehydrogenase 2): enables, IDA PMID:4889171; IEA; ISS

Identifier: GO:0004412
Parent terms: is a oxidoreductase activity, acting on the CH-OH group of donors, NAD or NADP as acceptor
